GO term: water transport
Species: Arabidopsis thaliana
Database: Gene Ontology annotations
Description: The directed movement of water (H2O) into, out of or within a cell, or between cells, by means of some agent such as a transporter or pore.
Identifier: GO:0006833
Parent terms: is a fluid transport
Child terms with annotated genes: pollen hydration (3); transpiration (6)
Aspect: biological process
Evidence codes: IBA biological aspect of ancestor; IDA direct assay; IEA electronic annotation; IMP mutant phenotype

Genes annotated directly (11):
- AT3G24715 (kinase superfamily with octicosapeptide/Phox/Bem1p domain-containing protein): acts upstream of or within, IMP PMID:27641502
- PIP2B (plasma membrane intrinsic protein 2): acts upstream of or within, IDA PMID:7920711
- GAMMA-TIP (gamma tonoplast intrinsic protein): acts upstream of or within, IDA PMID:8508761 | involved in, IBA
- TIP1;3 (tonoplast intrinsic protein 1;3): acts upstream of or within, IDA PMID:19022253 | involved in, IBA
- PIP1B (plasma membrane intrinsic protein 1B): acts upstream of or within, IDA PMID:7920711
- PIP1C (plasma membrane intrinsic protein 1C): acts upstream of or within, IDA PMID:7920711
- PIP2A (plasma membrane intrinsic protein 2A): acts upstream of or within, IDA PMID:7920711
- PIP1;4 (plasma membrane intrinsic protein 1;4): acts upstream of or within, IMP PMID:22434042
- PIP1A (plasma membrane intrinsic protein 1A): acts upstream of or within, IDA PMID:7920711
- DELTA-TIP (delta tonoplast integral protein): acts upstream of or within, IDA PMID:8624437 | involved in, IBA
- PIP2;5 (plasma membrane intrinsic protein 2;5): acts upstream of or within, IMP PMID:22434042

Genes annotated directly: involved in, IBA (8):
- TIP2;2 (tonoplast intrinsic protein 2;2)
- TIP4;1 (tonoplast intrinsic protein 4;1)
- AT1G52180 (Aquaporin-like superfamily protein)
- TIP5;1 (tonoplast intrinsic protein 5;1)
- BETA-TIP (beta-tonoplast intrinsic protein)
- TIP2 (tonoplast intrinsic protein 2)
- TIP3;1 (Aquaporin-like superfamily protein)
- TIP2;3 (tonoplast intrinsic protein 2;3)

Genes annotated directly: involved in, IEA (17):
- AT2G29870 (Aquaporin-like superfamily protein)
- NIP1;2 (NOD26-like intrinsic protein 1;2)
- NIP2;1 (NOD26-like intrinsic protein 2;1)
- NIP3;1 (NOD26-like intrinsic protein 3;1)
- NIP4;1 (NOD26-like intrinsic protein 4;1)
- NIP4;2 (NOD26-like intrinsic protein 4;2)
- NIP5;1 (NOD26-like intrinsic protein 5;1)
- NIP7;1 (NOD26-like intrinsic protein 7;1)
- NLM1 (NOD26-like major intrinsic protein 1)
- PIP1;5 (plasma membrane intrinsic protein 1;5)
- PIP2;4 (plasma membrane intrinsic protein 2;4)
- PIP2;8 (plasma membrane intrinsic protein 2;8)
- PIP2E (plasma membrane intrinsic protein 2E)
- PIP3 (plasma membrane intrinsic protein 3)
- RD28 (Aquaporin-like superfamily protein)
- SIP1;2 (Aquaporin-like superfamily protein)
- SIP1A (small and basic intrinsic protein 1A)

Further genes annotated to more specific terms (9):
- ABCG22 (ABC-2 type transporter family protein)
- AT2G17010 (Mechanosensitive ion channel family protein)
- BDG1 (alpha/beta-Hydrolases superfamily protein)
- ER
- GRP17 (glycine rich protein 17)
- HXK1 (hexokinase 1)
- PHYB (phytochrome B)
- SNF4 (sucrose nonfermenting-like protein)
- SYP121 (syntaxin of plants 121)
